regulation of DNA-templated transcription
Candida parapsilosis CDC317, Gene Ontology annotations

Any process that modulates the frequency, rate or extent of cellular DNA-templated transcription.

Identifier: GO:0006355
Synonyms: regulation of cellular transcription, DNA-dependent; regulation of transcription, DNA-dependent; regulation of transcription, DNA-templated
Parent terms: is a regulation of gene expression; is a regulation of RNA biosynthetic process
Regulates: regulates DNA-templated transcription
Child terms with annotated genes: regulation of transcription by galactose (1); regulation of transcription by RNA polymerase II (61); regulation of DNA-templated transcription elongation (3); negative regulation of DNA-templated transcription (13); positive regulation of DNA-templated transcription (19); carbon catabolite regulation of transcription (1); regulation of DNA-templated transcription initiation (3)
Aspect: biological process
Evidence codes: IEA electronic annotation

Genes annotated directly: acts upstream of or within, IEA (138):
CPAR2_503620, UME6, CTA8, CPAR2_109710, UPC2, ZCF38, ZCF11, TAC1, MED15, ZCF29, CPAR2_301510, CPAR2_602060, ARG81, ZCF13, CUP2, REP1, PUT3, HAP43, MET4, CAP4, SOH1, GAL4, CPAR2_107840, GLN3, WOR4,
CPAR2_210620, CPAR2_501570, NDT80, ZCF31, CPAR2_704370, RGT1, ESA1, CPAR2_405260, SUT1, ZCF10, DAL81, GRF10, CPAR2_302900, HAC1, SAS2, WOR2, HAP3, HAL9, LYS144, ARO80, CPAR2_802190, ARG83, CPAR2_402830, ZCF27, CUP9,
MRR1, SUC1, ZCF20, ECM22, FCR1, FHL1, HAP41, RTT109, LEU3, RCA1, ZNC1, CPH1, MAC1, GAT1, ZCF17, EAF3, ZCF9, TEC1, CPAR2_805700, ZCF35, KAR2, LYS143, CPAR2_401970, POL5, UME7,
FKH2, CWT1, CPAR2_602840, GZF3, SEF1, SFU1, CPAR2_102000, ZCF21, CPAR2_501880, CAT8, ASH1, SFL1, CPAR2_501290, FGR27, ZCF23, SFL2, HAP42, CPAR2_700900, YAF9, FCR3, CPAR2_303230, CPAR2_405270, CPAR2_401480, CTA7, SIN3,
HCM1, UGA3, CPAR2_108830, SEF2, EAF7, CPAR2_804580, PPR1, CPAR2_602290, MET28, ADAEC, ZCF30, SAS3, TEA1, HIR1, CTF1, ASG1, WAR1, LYS14, AHR1, BRG1, ZCF8, GCN4, ZCF19, HAP2, CPAR2_206370,
SKN7, RFX2, RFX1, CAP1, HAP31, STB5, NOT5, CPAR2_202090, SKO1, ZCF3, ZCF16, TAF14, YOX1

Further genes annotated to more specific terms (52):
BUR2, CDC5, CGA1, CKA1, CKB2, CMK2, CPAR2_106810, CPAR2_107170, CPAR2_207040, CPAR2_212030, CPAR2_400830, CPAR2_404820, CPAR2_404840, CPAR2_404980, CPAR2_405120, CPAR2_601900, CPAR2_800270, CPAR2_808780, CYR1, ESS1, GCN5, GLC7, GPA2, HRK1, HST3,
IFH1, MED10, MED11, MED14, MED17, MED18, MED19, MED20, MED22, MED4, MED7, MED8, MED9, NGG1, SHA3, SNF1, SNF2, SPT5, SRB8, SRB9, SSN3, SSN8, SWI1, SWI4, TFG1,
TPK2, TRA1
